gallstones
Mus musculus, Mouse Genome Informatics, Mammalian Phenotype annotations of single-gene genotypes

caliculi in the gallbladder or a bile duct; chemical composition of cholesterol, calcium carbonate or calcium bilirubinate

Identifier: MP:0002830
Synonyms: biliary caliculi; cholelithiasis; gall stone
Parent terms: is a abnormal biliary tract morphology

Genes whose perturbation gives this phenotype (11):
- Ldlr (low density lipoprotein receptor): Ldlr<Hlb301>/Ldlr<Hlb301>
- Pctp (phosphatidylcholine transfer protein): Pctp<tm1Bor>/Pctp<tm1Bor> PMID:15576839
- Gpbar1 (G protein-coupled bile acid receptor 1): Gpbar1<tm1Gvas>/Gpbar1<tm1Gvas> PMID:16724960
- Pzp2 (PZP alpha-2-macroglobulin like 2): Pzp<tm1Vln>/Pzp<tm1Vln> PMID:7544347
- Pon3 (paraoxonase 3): Pon3<tm1Dmsh>/Pon3<tm1Dmsh> PMID:25477283
- Abcb4 (ATP-binding cassette, sub-family B member 4): Abcb4<tm1Bor>/Abcb4<tm1Bor> PMID:14752830
- Ank1 (ankyrin 1, erythroid): Ank1<nb>/Ank1<nb> PMID:7410545; Ank1<M1Wlst>/Ank1<M1Wlst> PMID:21193012
- Muc1 (mucin 1, transmembrane): Muc1<tm1Gend>/Muc1<tm1Gend> PMID:14703511
- Spta1 (spectrin alpha, erythrocytic 1): Spta1<sph-ha>/Spta1<sph-ha> PMID:8355480
- Cckar (cholecystokinin A receptor): Cckar<tm1Kpn>/Cckar<tm1Kpn> PMID:9927499; Cckar<tm1Kpn>/Cckar<tm1Kpn> PMID:15314689
- Vti1b (vesicle transport through interaction with t-SNAREs 1B): Vti1b<tm1Gfvm>/Vti1b<tm1Gfvm> PMID:12861006
